GO term: positive regulation of toll-like receptor 8 signaling pathway
Species: Homo sapiens
Database: Gene Ontology annotations
Description: Any process that activates or increases the frequency, rate, or extent of toll-like receptor 8 signaling pathway.
Identifier: GO:0034161
Synonyms: positive regulation of TLR8 signaling pathway; positive regulation of toll-like receptor 8 signalling pathway
Parent terms: is a regulation of toll-like receptor 8 signaling pathway; is a positive regulation of pattern recognition receptor signaling pathway; is a positive regulation of intracellular signal transduction
Regulates: positively regulates toll-like receptor 8 signaling pathway
Aspect: biological process
Evidence codes: IDA direct assay; IMP mutant phenotype

Genes annotated directly (3):
- DDX3X (DEAD-box helicase 3 X-linked): involved in, IDA PMID:30341167
- SLC15A4 (solute carrier family 15 member 4): involved in, IMP PMID:32433612; IDA PMID:37527038
- TASL (TLR adaptor interacting with endolysosomal SLC15A4): involved in, IMP PMID:32433612; IDA PMID:37527038

Complexes and other annotated entities (1):
- TASL-SLC15A4, endolysosomal TLR signalling complex: involved in, IDA PMID:37527038
